HES1
Homo sapiens, miEAA, TransmiR Transcription factors precursor

microRNAs (7):
- hsa-mir-17
- hsa-mir-18a
- hsa-mir-19a
- hsa-mir-19b-1
- hsa-mir-205
- hsa-mir-20a
- hsa-mir-92a-1
